Organism: Gallus gallus
Source: Gene Ontology annotations
Aspect: molecular function
Evidence codes: IBA biological aspect of ancestor; IEA electronic annotation

Genes annotated directly (2):
- GNMT: enables, IBA; IEA
- GLRB: contributes to, IEA | enables, IEA

Genes annotated directly: enables, IEA (8):
GRIN3A, GRIN1, GLRA1, SRR, GRIN2B, GLRA3, GLRA4, GLRA2

GO term: glycine binding
Binding to glycine, aminoethanoic acid.
Identifier: GO:0016594
Synonyms: aminoacetic acid binding; aminoethanoic acid binding; Gly binding
Parent terms: is a amino acid binding; is a carboxylic acid binding; is a cation binding
